mitochondrion-derived vesicle
Bos taurus, Gene Ontology annotations

A vesicle derived via budding from a mitochondrion. These vesicles often contain inner membrane and, much more rarely, cristae.

Identifier: GO:0099073
Synonyms: MDV
Parent terms: is a cytoplasmic vesicle
Aspect: cellular component
Evidence codes: IEA electronic annotation

Genes annotated directly (2):
- VPS35 (VPS35 retromer complex component): located in, IEA
- DNM1L (dynamin 1 like): colocalizes with, IEA
